# WM793 SKIN TenPx18

Organism: Homo sapiens
Source: Enrichr library CCLE Proteomics 2020
Set type: proteins with high abundance in a cell line or tissue by mass spectrometry
Resource: https://portals.broadinstitute.org/ccle

Genes (625):
AAR2, ABCA13, ABCA2, ABCF2, ACTR1A, ACTR2, ACVR1, ADAMTS1, ADARB1, ADISSP, AFAP1, AGK, AGPAT4, ALDH1A3, ALKBH6, ANLN, AP3B2, AP4B1, AP4E1, APBB1, ARCN1, ARFRP1, ARHGAP22, ARHGEF11, ARL6,
ARMC5, ARPC3, ASAP1, ATG9A, ATG9B, ATP5MG, ATP6V1G1, ATP8B3, ATR, AVL9, B2M, B3GNT9, B4GALT7, BAIAP2L2, BAX, BAZ1B, BCAP29, BCL2, BIRC6, BMP1, BMPR2, BNC2, BRAT1, BST1, BUD31,
BZW2, C1D, C7orf25, CA8, CADM3, CALD1, CCBE1, CCDC112, CCDC126, CCDC61, CCDC77, CCN2, CDC20, CDC45, CDC6, CDH13, CDK17, CDK5, CETN2, CHD1, CHD6, CHGB, CHLSN, CHPF, CHPF2,
CHST11, CHST3, CHTF18, CIP2A, CKAP5, CLASP1, CLCN2, CLIC4, CMTM3, CNRIP1, CNST, CNTNAP1, COL19A1, COLGALT2, COPA, COPB1, COTL1, CPTP, CREB3L2, CRELD2, CRY1, CSNK2A1, CSPG4, CSRP2, CTHRC1,
CTIF, CTSK, CTSS, CTSZ, CUL1, CXCL1, CXCL8, CYC1, CYFIP2, CYP51A1, DAGLB, DAPK2, DBI, DCLRE1C, DDIT4, DDX19A, DDX4, DDX56, DEGS1, DENND2A, DEPDC7, DES, DGKQ, DHDDS, DHX36,
DLX1, DNAH6, DNAJC14, DNPEP, DOCK7, DPM3, DPY19L1, DPYD, DSTN, E2F1, ECD, EDEM3, EEF2, EIF2AK4, EIF3B, EIF3E, EIF4A1, ENG, ENY2, EOGT, EP400, EPB41L3, EPC2, ERBB3, ERCC4,
ESYT1, ESYT2, ETV1, EXT1, EXTL3, F2R, FAM120B, FAM120C, FAM20C, FANCE, FAP, FAR2, FASTKD4, FAU, FBXL18, FBXL2, FBXW8, FEN1, FER, FGD6, FIRRM, FKBP14, FLT4, FN1, FNTB,
FRMD3, FSD1, FZD1, FZD2, FZD8, GAGE2A, GAS7, GCFC2, GLI1, GLIS3, GNG2, GPC6, GPNMB, GRAMD1A, GRK5, GSTT2, GTPBP4, GUCD1, H1-0, H1-1, H1-3, H2AC18, H2AC4, H2BC11, H2BC14,
H3C1, HECTD4, HELZ2, HGS, HK1, HLA-DRB1, HMGA2, HMGCR, HMGN2, HMGN3, HOXB6, HOXC12, HSP90AA1, HSP90AB1, HYCC1, IFRD2, IL1A, ILK, INPP5F, IPO13, IQGAP3, ITGA11, ITGA4, ITGA9, ITGB3,
JAGN1, JAK3, JMJD6, JRK, KAT14, KBTBD2, KBTBD4, KCNK1, KCNN3, KCNV2, KLHDC10, KRIT1, LANCL2, LDHA, LEF1, LEPROTL1, LHFPL2, LIG4, LIMS2, LLPH, LMLN, LOXL2, LOXL3, LPL, LRRC15,
LY6K, LY96, LYPD1, LZTS1, MAGEA10, MAGED2, MANEA, MAP3K10, MAP3K11, MAP3K7, MAP4, MAP4K4, MB21D2, MCAM, MED18, MEF2C, MEGF8, MELK, METTL13, METTL25, MFHAS1, MGAT5, MGLL, MIA, MICAL3,
MICB, MINDY4, MMADHC, MMP1, MMP14, MMP2, MOB3A, MRC2, MRPL28, MRPL52, MRPS18A, MT-ATP8, MTMR6, MTMR9, MYH10, MYH4, MYH9, MYO18B, MYO3A, MYO9B, NAAA, NCAPD2, NCAPG, NDUFA12, NDUFB7,
NDUFS2, NEIL2, NEK6, NES, NF1, NFIX, NGFR, NMT1, NOP56, NR2C2, NRM, NT5C3A, NT5DC2, NTM, NTN1, NUFIP1, NUP93, NUS1, OBSL1, OCC1, ORC4, P3H3, PANK2, PBX2, PBX3,
PCDHGC3, PDAP1, PDCD2L, PDE1C, PDGFA, PEA15, PHF19, PHLDA2, PI4KAP2, PI4KB, PIEZO1, PIGB, PIP4K2B, PIP4P2, PIP5K1C, PLA2G7, PLCG1, PLOD3, PLP1, PLPP3, PLXNB3, PMAIP1, POFUT1, POGLUT2, POLE,
POLR2F, POM121C, POP7, POU3F3, PRELID1, PRKACB, PSMB2, PSMD1, PSMD2, PSMD7, PSMD8, PTAR1, PTDSS1, PTPN12, PTPN14, PTPRZ1, PXDC1, QKI, QSOX2, RAB13, RAB24, RAB29, RAB36, RAB3GAP1, RAB3GAP2,
RAB7B, RAD54B, RAF1, RALA, RALY, RAP2A, RAPGEF1, RARA, RASA3, RASSF4, REEP4, RELL1, RETREG1, RGMB, RHEB, RHOJ, RHPN1, RLIG1, RLIM, RNF14, RNF145, RNF17, RNF26, RNFT1, ROBO1,
RPL10, RPL10A, RPL11, RPL13, RPL13A, RPL14, RPL15, RPL17, RPL18A, RPL19, RPL21, RPL22, RPL23, RPL23A, RPL24, RPL26, RPL27, RPL27A, RPL28, RPL3, RPL30, RPL31, RPL32, RPL34, RPL35,
RPL35A, RPL36, RPL36A, RPL36AL, RPL37, RPL37A, RPL4, RPL5, RPL6, RPL7, RPL7A, RPL7L1, RPL8, RPL9, RPS10, RPS11, RPS13, RPS14, RPS15, RPS15A, RPS16, RPS17, RPS18, RPS19, RPS2,
RPS20, RPS23, RPS24, RPS25, RPS26, RPS29, RPS3, RPS3A, RPS4X, RPS5, RPS6, RPS8, RPS9, RTL1, RTTN, SAA1, SAR1B, SASH1, SBDS, SBF1, SCRN1, SECISBP2L, SECTM1, SELENON, SEMA3B,
SEMA5B, SEPTIN10, SEPTIN7, SERPINB2, SFRP1, SFT2D3, SGCD, SGCE, SH3GL1, SH3PXD2A, SHISA4, SIPA1, SKP1, SLC12A9, SLC25A12, SLC25A40, SLC38A12, SLC39A7, SLC43A3, SLC5A6, SLC71A1, SLFN11, SLIT2, SLITRK5, SLK,
SMARCA1, SMC2, SMC4, SMG7, SMPD1, SND1, SNX13, SNX14, SNX25, SNX3, SNX8, SOD2, SOX10, SOX5, SOX6, SPA17, SPARC, SPCS1, SPIDR, SPIRE2, SPRY2, SPRY4, SRGAP2, SRPX, SS18L1,
SS18L2, SSX1, SSX2, ST3GAL4, ST3GAL5, STARD9, STEAP3, STK10, STK11IP, STK4, STRA6, STX18, SUMO2, SUN1, SUN2, SYNC, SYNE3, SYNJ1, SYNJ2, SYNM, TANC1, TARBP1, TBC1D25, TBC1D7, TCAF1,
TCEAL1, TCEAL5, TENM4, TFB2M, TGFB1I1, THBS2, THUMPD3, TIMP3, TMED4, TMEM120A, TMEM147, TMEM167A, TMEM168, TMEM181, TMEM222, TMEM68, TMEM87B, TMX3, TNPO3, TNS3, TPCN1, TRAF2, TRAF3, TRIM35, TRIM55,
TRIM56, TRIM58, TRIM72, TRIP12, TRO, TRPV2, TSPAN13, TSPY10, TTC21B, TTN, TTYH3, TUBB, TUBGCP6, TUSC1, TYW1, UBE2H, UBE3C, UBR1, UPF1, UQCC1, UQCRQ, URGCP, UTRN, VAMP4, VAMP5,
VCX3B, VKORC1L1, VOPP1, VPS25, VSIG10L, VWA5B2, WHAMM, WNT7A, XAGE1A, XPC, XPO5, YBX3, YKT6, YME1L1, YTHDC2, ZC3H7A, ZCCHC17, ZDHHC20, ZKSCAN5, ZMIZ2, ZNF317, ZNF418, ZNF800, ZNF827, ZNFX1
